microRNA set: AC012317.1
Species: Homo sapiens
Database: miEAA, NPInter mature

microRNAs (1):
hsa-miR-93-3p
